positive regulation of BMP signaling pathway
Homo sapiens, Gene Ontology annotations

Any process that activates or increases the frequency, rate or extent of BMP signaling pathway activity.

Identifier: GO:0030513
Synonyms: positive regulation of BMP signalling pathway; positive regulation of bone morphogenetic protein signaling pathway; positive regulation of bone morphogenetic protein signalling pathway; up regulation of BMP signaling pathway; up-regulation of BMP signaling pathway; upregulation of BMP signaling pathway
Parent terms: is a regulation of BMP signaling pathway; is a positive regulation of transmembrane receptor protein serine/threonine kinase signaling pathway
Regulates: positively regulates BMP signaling pathway
Aspect: biological process
Evidence codes: IBA biological aspect of ancestor; IDA direct assay; IEA electronic annotation; IGI genetic interaction; IMP mutant phenotype; ISS sequence or structural similarity

Genes annotated directly (21):
- ENG (endoglin): involved in, IDA PMID:17068149
- TBX20 (T-box transcription factor 20): acts upstream of, ISS (occurs in endocardial cushion; part of positive regulation of epithelial to mesenchymal transition)
- CRB2 (crumbs cell polarity complex component 2): involved in, ISS (has input UniProtKB:P21275); IEA
- SMAD2 (SMAD family member 2): involved in, IMP PMID:19366699
- MIR20A (microRNA 20a): involved in, IDA (occurs in mesenchymal stem cell; causally upstream of positive regulation of osteoblast differentiation) PMID:21743293
- ELAPOR2 (endosome-lysosome associated apoptosis and autophagy regulator family member 2): involved in, ISS; IBA; IEA
- GDF5 (growth differentiation factor 5): involved in, IDA PMID:24098149
- KCNQ1OT1 (KCNQ1 opposite strand/antisense transcript 1): acts upstream of, IMP (occurs in mesenchymal stem cell of the bone marrow; has input BMP2) PMID:30703347
- CCN1 (cellular communication network factor 1): involved in, IGI with UniProtKB:P21274 PMID:20675382
- SULF1 (sulfatase 1): involved in, IMP (occurs in chondrocyte) PMID:20479257
- UBE2O (ubiquitin conjugating enzyme E2 O): involved in, IDA PMID:23455153
- HES5 (hes family bHLH transcription factor 5): involved in, ISS
- MIR140 (microRNA 140): involved in, IDA (occurs in smooth muscle cell of the pulmonary artery) PMID:27214554
- ACVRL1 (activin A receptor like type 1): involved in, IDA PMID:17068149; IEA
- SCUBE3 (signal peptide, CUB domain and EGF like domain containing 3): involved in, IMP PMID:33308444
- SMAD5-AS1 (SMAD5 antisense RNA 1): involved in, IMP (occurs in nasopharynx; has input BMP2) PMID:31921616
- LOC283683 (uncharacterized LOC283683): involved in, IMP (part of negative regulation of cell adhesion) PMID:36736696
- FBXL15 (F-box and leucine rich repeat protein 15): involved in, IMP PMID:21572392
- CDH5 (cadherin 5): involved in, IMP (occurs in endothelial cell of umbilical vein) PMID:26598555
- PRAL (p53 regulation associated lncRNA): acts upstream of, IMP (has input BMP2) PMID:29944867
- ZNF423 (zinc finger protein 423): involved in, ISS

Genes annotated directly: involved in, ISS; IEA (6):
BMP4 FOXD1 NOTCH1 NUMA1 RBPJ SOX11

Genes annotated directly: involved in, IEA (4):
- KDR (kinase insert domain receptor)
- GDF2 (growth differentiation factor 2)
- ILK (integrin linked kinase)
- GATA4 (GATA binding protein 4)

Genes annotated directly: involved in, IBA (5):
FKBP8, KCP, ARK2C, PPP1R8, NGLY1
